Gene set: Mesangial proliferative glomerulonephritis
Species: Homo sapiens
Database: Enrichr library Rare Diseases AutoRIF Gene Lists
Set type: genes associated with a disease
Resource: https://amp.pharm.mssm.edu/geneshot/

Genes (156):
ACE, ACR, ACTA2, AGT, AGTR2, ALB, ANG, ANXA2, AXL, BAD, BAX, BCL2, BCL2L11, BSX, C2, C3, C4B, C5, C9, CA2, CASP3, CASP8, CAST, CCL2, CCL3,
CCL4, CCL5, CCN2, CCNB1, CCND1, CCR2, CCR5, CD14, CD19, CD34, CD4, CD44, CD5, CD68, CD80, CD86, CDK2, CDK4, CDKN1A, CDKN1B, CFH, CFHR5, CGN, CIC, CIITA,
CLCN5, COL4A3, COL4A4, COL4A5, CR1, CTLA4, CX3CL1, CX3CR1, CXCL10, CXCL2, CXCL9, CXCR3, DCN, E2F1, EDA, EGF, EGFR, EPCAM, ERBB2, FAS, FASLG, FGF2, FGFR1, FH, FOS,
GAL, GAN, GAS6, GNS, HEBP1, HLA-B, HLA-DRB1, HP, ICAM1, IL10, IL17C, INS, KIT, LIF, LPA, MEST, MGA, MIF, MIP, MKI67, MLN, MMP2, MPG, MPL, MPO,
MSC, MXI1, MYC, NFE2L2, NMS, NOS2, NOTO, NPHS2, NPS, NTS, PAM, PCNA, PDGFB, PDGFRB, PFN1, PGD, PIGA, PIGN, PKD2, PLN, POLE, POLI, PTEN, PTGS2, PTPRQ,
PTS, RARA, RELA, REN, SMAD1, SMAD2, SMAD3, SPARC, SPP1, SRC, STAT1, STAT3, TFPI, TG, TGFB1, TGFB1I1, TGFB2, TGFB3, THBS1, THY1, TLR3, TLR4, TNF, TNFRSF13C, TNFSF13B,
TOP2A, TTPA, USP2, VIP, VWF, WT1
